Relations of Homo sapiens UGT1A8 in curated interaction databases, through Pathway Commons

UGT1A8 interacts with PTBP3 (BioGRID) [PMID 33961781]; UGT1A1 (IntAct) [PMID 20610558]; UGT1A10 (IntAct) [PMID 20610558]; UGT1A3 (IntAct) [PMID 20610558]; UGT1A4 (IntAct) [PMID 20610558]; UGT1A6 (IntAct) [PMID 20610558]; UGT1A7 (IntAct/BioGRID) [PMID 20610558, 33961781]; UGT1A9 (IntAct) [PMID 20610558].